# 'de novo' UMP biosynthetic process

Organism: Homo sapiens
Source: Gene Ontology annotations
Aspect: biological process
Evidence codes: IDA direct assay; IEA electronic annotation

The chemical reactions and pathways resulting in the formation of UMP, uridine monophosphate, starting with the synthesis of (S)-dihydroorotate from bicarbonate; UMP biosynthesis may either occur via reduction by quinone, NAD+ or oxygen.

Genes annotated directly (3):
- UMPS (uridine monophosphate synthetase): involved in, IEA
- CAD (carbamoyl-phosphate synthetase 2, aspartate transcarbamylase, and dihydroorotase): acts upstream of or within, IDA PMID:25678555 | involved in, IDA PMID:25678555; IEA
- DHODH (dihydroorotate dehydrogenase (quinone)): involved in, IEA

Identifier: GO:0044205
Synonyms: 'de novo' UMP biosynthesis
Parent terms: is a UMP biosynthetic process
